protein localization to kinetochore
Candida albicans SC5314, Gene Ontology annotations

Any process in which a protein is transported to, or maintained at, the kinetochore.

Identifier: GO:0034501
Synonyms: protein localisation to kinetochore
Parent terms: is a protein localization to chromosome, centromeric region; is a protein localization to condensed chromosome
Child terms with annotated genes: protein transport along microtubule to kinetochore (1)
Aspect: biological process
Evidence codes: IBA biological aspect of ancestor; IEA electronic annotation; IMP mutant phenotype

Genes annotated directly (6):
- CAALFM_C604120CA (uncharacterized protein): involved in, IBA
- CAALFM_CR06920WA (uncharacterized protein): acts upstream of or within, IEA
- CDC14 (phosphoprotein phosphatase): acts upstream of or within, IEA
- IPL1 (aurora kinase): acts upstream of or within, IEA
- MPS1 (serine/threonine/tyrosine protein kinase): involved in, IBA
- MTW1 (MIND complex subunit): acts upstream of or within, IMP PMID:21276093

Further genes annotated to more specific terms (1):
- STU2
